Set: T cell differentiation in thymus
Species: Homo sapiens
Database: Harmonizome dataset GO Biological Process Annotations 2023
Description: The process in which a precursor cell type acquires the specialized features of a T cell via a differentiation pathway dependent upon transit through the thymus. (Gene Ontology, GO_0033077)
Link: http://amigo.geneontology.org/amigo/term/GO_0033077
Set type: biological process
Association: gene-biological process associations from curated gene annotations
Measurement: association by literature curation

Genes (14):
ADAM17, CCR6, FADD, GLI3, LIG4, MR1, PTPRC, RABL3, RAG1, RAG2, RIPK3, SHH, ZFP36L1, ZFP36L2
